Gene-disease associations from all sources, text mining included, DisGeNET
Organism: Homo sapiens

Aneurysm, Anterior Communicating Artery: NCF1
Aneurysm, Basilar Artery: NCF1
Aneurysm, Middle Cerebral Artery: NCF1, MYH11
Aneurysm, Posterior Cerebral Artery: NCF1
Aneurysm, Posterior Communicating Artery: NCF1, NT5C3A
Angel shaped phalangoepiphyseal dysplasia: GDF5
Anger: FYN, PHEX, TRIM26, PTCHD1-AS
Angiectasis: PDE5A
Angina decubitus: SELP
Anginal attack: ALDH2
Angiocentric glioma: MYB, QKI, IDH1
Angioimmunoblastic T-cell lymphoma refractory: CCR4
Angiokeratoma: GLA, FUCA1, MANBA, VEGFA
Angiolipoma: FLCN, FOLH1, PRKD2
Angiomatosis: CD1A, PIK3CA, TSC2, NHLRC2
Angiomatosis, Bacillary: CS, VEGFA
Angiomyofibroblastoma: BCL2, FOXO1
Angiopathy, Hereditary, With Nephropathy, Aneurysms, And Muscle Cramps: COL4A1, COL4A2, PKD2
Angiosarcoma non-metastatic: HTC2, MYC, CD274
Angiosarcoma of the breast: MITF, SMUG1
Angiostrongyliasis: LGALS2, SIRT1
Angiostrongylus Infections: LGALS2, SIRT1
Angiostrongylus cantonensis infection: MIR146A
Angular cheilitis: CAST
Anhydramnios: EXOC3L2, MARK4
Aniridia type 1: PAX6, WT1, ELP4, ACP1
Aniridia type 2: ELP4, GPT, PAX6
Anisakiasis: CRP, COX2, PLEKHF1
Aniseikonia: PLXNA2, NAA15
Anisomastia: INSR, AR, TP63, IS1
Anisospondyly: COL2A1, FLNA, HSPG2, TRPV4
Ankle contracture: COL6A1, DYNC1H1, PLA2G6
Ankle edema (finding): FLT4, VEGFC, MAFB, GJC2
Ankle stiff: RPS19, LOH19CR1
Ankyloblepharon filiforme adnatum: TP63
Ankyloblepharon filiforme adnatum and cleft palate: EGFR
Ankylosing spondylitis and other inflammatory spondylopathies: CD200, GPR132, C9orf72
Ankylosis of feet small joints: MMP2
Annular Erythema: CRP, TRIM21
Anomalies of cerebrum: SNAP29, DNM1L
